# Ullrich congenital muscular dystrophy 1A

Organism: Homo sapiens
Source: GenCC gene-disease validity submissions

Genes (3):
- COL6A1 (collagen type VI alpha 1 chain): strong (autosomal dominant, Genomics England PanelApp); strong (autosomal recessive, Genomics England PanelApp); strong (autosomal recessive, Labcorp Genetics (formerly Invitae)) PMID:17886299 PMID:19884007; strong (autosomal dominant, Labcorp Genetics (formerly Invitae)) PMID:17886299 PMID:21280092
- COL6A2 (collagen type VI alpha 2 chain): strong (autosomal dominant, Genomics England PanelApp); strong (autosomal recessive, Genomics England PanelApp); strong (autosomal dominant, Labcorp Genetics (formerly Invitae)) PMID:17886299 PMID:21280092; strong (autosomal recessive, Labcorp Genetics (formerly Invitae)) PMID:19884007 PMID:20976770
- COL6A3 (collagen type VI alpha 3 chain): strong (semidominant, Ambry Genetics); strong (autosomal dominant, Genomics England PanelApp); strong (autosomal recessive, Genomics England PanelApp); strong (autosomal dominant, Labcorp Genetics (formerly Invitae)) PMID:17886299 PMID:21280092; 1 more

Identifier: MONDO:0009681
